Organism: Homo sapiens
Source: miEAA, NPInter mature

microRNAs (5):
- hsa-miR-181b-3p
- hsa-miR-221-3p
- hsa-miR-335-3p
- hsa-miR-4262
- hsa-miR-543

microRNA set: NONHSAG001973
